Organism: Mus musculus
Source: Gene Ontology annotations
Aspect: cellular component
Evidence codes: IBA biological aspect of ancestor; IEA electronic annotation; ISO sequence orthology; ISS sequence or structural similarity

Genes annotated directly (3):
- Bag6 (BCL2-associated athanogene 6): part of, ISS; IBA; IEA; ISO
- Get4 (golgi to ER traffic protein 4): part of, ISS; IBA; IEA; ISO
- Ubl4a (ubiquitin-like 4A): part of, ISS; IBA; IEA; ISO

GO term: BAT3 complex
A protein complex found in mammals that transfers tail-anchored (TA) proteins from SGTA to GET3 (ASNA1/TRC4) for targeting to the endoplasmic reticulum membrane. Also chaperones polypeptides from the endoplasmic reticulum retrotranslocation machinery to the proteasome, maintaining the solubility of substrates to improve ER-associated protein degradation (ERAD). Consists of BAG6 (BAT3) and its cofactors GET4 (TRC35) and UBL4A.
Identifier: GO:0071818
Synonyms: Bag6 complex; BAG6-UBL4A-TRC35 complex
Parent terms: is a ER membrane insertion complex
